Lung v1-L1-Pericyte
Homo sapiens, Enrichr library Azimuth 2023

Set type: marker genes of a cell type
Resource: https://azimuth.hubmapconsortium.org/

Genes (9):
NID1, TACC1, COL4A1, COL4A2, LAMB1, CALD1, CHN1, LAMC3, PDGFRB
